Organism: Homo sapiens
Source: Harmonizome dataset DisGeNET Gene-Disease Associations
Set type: disease
Association: gene-disease associations curated from genetic association studies
Measurement: genetic association by data aggregation from genome-wide association and other genetic association studies

Genes (70):
SS18L1, IFNA1, CNTRL, STAT3, TLR4, TUBA1C, CXCL10, TGM5, CCL25, IL22, IFNA13, FLG2, BTG3, HMSD, EDA, TLR3, IL17A, ATN1, SSNA1, BLK, IL10, RBMS3, IL13, CST3, TLR9,
NR0B1, HLA-B, RO60, HLA-A, ERAP1, HLA-C, SPINK5, IL2, FAM167A, TNFSF13B, GPI, IL11, TRAF6, MPZ, TLR2, CDSN, CAST, IFNL1, FCRL4, IRAK1, SERPINB8, CDC42EP1, PHF21A, STAT5B, HLA-DRB1,
SSB, BST2, STAT5A, VIP, CCR8, CD28, DIABLO, VIPR2, CST4, PSORS1C1, MMP9, TNF, CSTA, GTF2I, IL6, PMP22, HLA-DQB1, CHST8, KLRB1, IFNG

Gene set: Peeling Skin Syndrome
NT MGI. (Human Disease Ontology, DOID_0060283)
Link: https://www.disgenet.org/browser/0/1/0/C1849193
